Organism: Mus musculus
Source: miEAA, miRWalk GO mature

microRNAs (15):
- mmu-miR-297a-5p
- mmu-miR-17-5p
- mmu-miR-541-5p
- mmu-miR-15a-5p
- mmu-miR-124-3p
- mmu-miR-9-5p
- mmu-miR-425-5p
- mmu-miR-21a-5p
- mmu-miR-466h-5p
- mmu-miR-20a-5p
- mmu-miR-149-5p
- mmu-miR-362-5p
- mmu-miR-340-5p
- mmu-miR-16-5p
- mmu-miR-135a-5p

microRNA set: GO0010466 negative regulation of peptidase activity
